# S-(hydroxymethyl)glutathione dehydrogenase (NAD+) activity

Organism: Homo sapiens
Source: Gene Ontology annotations
Aspect: molecular function
Evidence codes: EXP inferred from experiment; IEA electronic annotation

Catalysis of the reaction: S-(hydroxymethyl)glutathione + NAD+ = S-formylglutathione + NADH + H+.

Genes annotated directly (1):
- ADH5 (alcohol dehydrogenase 5 (class III), chi polypeptide): enables, EXP PMID:8460164; IEA

Identifier: GO:0106322
Parent terms: is a S-(hydroxymethyl)glutathione dehydrogenase [NAD(P)+] activity
